modification-dependent protein binding (GO:0140030)
Homo sapiens, miEAA, GO Annotations indirect mature

microRNAs (24):
- hsa-miR-5692b
- hsa-miR-155-5p
- hsa-miR-378a-5p
- hsa-miR-200b-3p
- hsa-miR-429
- hsa-miR-1277-5p
- hsa-miR-374b-5p
- hsa-miR-6514-3p
- hsa-miR-511-3p
- hsa-miR-6811-3p
- hsa-miR-410-3p
- hsa-miR-190a-3p
- hsa-miR-5011-5p
- hsa-miR-8084
- hsa-miR-200c-3p
- hsa-miR-374a-5p
- hsa-let-7b-5p
- hsa-miR-124-3p
- hsa-miR-345-5p
- hsa-miR-205-5p
- hsa-miR-223-5p
- hsa-miR-5692c
- hsa-miR-3924
- hsa-miR-214-5p
